# nuclear membrane fusion

Organism: Gallus gallus
Source: Gene Ontology annotations
Aspect: biological process
Evidence codes: IMP mutant phenotype

The joining of 2 or more lipid bilayer membranes that surround the nucleus.

Genes annotated directly (1):
- GAPDH (glyceraldehyde-3-phosphate dehydrogenase): involved in, IMP PMID:12651855

Identifier: GO:0000740
Parent terms: is a nuclear membrane organization; is a organelle membrane fusion
